Signature: Brain_Potter09_64genes
Species: Homo sapiens
Database: GeneSigDB
Description: Table 2. 40 most differentially expressed genes between adult GBM biopsies and derived short-term cell cultures and lists the genes and fold changes of those genes found to be differentially expressed by Mehrian et al.
Tissue: Brain
Study organism: Human
Platform: affy_U133A
Source paper: PMID 19523942, Table21

Genes (58):
- ABLIM3 (actin binding LIM protein family member 3)
- ACTG2 (actin gamma 2, smooth muscle)
- ANXA2 (annexin A2)
- ASCL1 (achaete-scute family bHLH transcription factor 1)
- BBOX1 (gamma-butyrobetaine hydroxylase 1)
- BST1 (bone marrow stromal cell antigen 1)
- C3 (complement C3)
- CCND2 (cyclin D2)
- CD74 (CD74 molecule)
- CLDN5 (claudin 5)
- CNN1 (calponin 1)
- CNN2 (calponin 2)
- CNP (2',3'-cyclic nucleotide 3' phosphodiesterase)
- CRMP1 (collapsin response mediator protein 1)
- CXCR4 (C-X-C motif chemokine receptor 4)
- CYP1B1 (cytochrome P450 family 1 subfamily B member 1)
- DSP (desmoplakin)
- FABP7 (fatty acid binding protein 7)
- FBN1 (fibrillin 1)
- FCGBP (Fc gamma binding protein)
- GATA6 (GATA binding protein 6)
- GDF1 (growth differentiation factor 1)
- GFAP (glial fibrillary acidic protein)
- GPM6A (glycoprotein M6A)
- GREM1 (gremlin 1, DAN family BMP antagonist)
- HACD1 (3-hydroxyacyl-CoA dehydratase 1)
- HLA-DPA1 (major histocompatibility complex, class II, DP alpha 1)
- HLA-DRA (major histocompatibility complex, class II, DR alpha)
- INHBA (inhibin subunit beta A)
- ITGBL1 (integrin subunit beta like 1)
- MAP2K3 (mitogen-activated protein kinase kinase 3)
- MET (MET proto-oncogene, receptor tyrosine kinase)
- NBL1 (NBL1, DAN family BMP antagonist)
- NID2 (nidogen 2)
- OLFM1 (olfactomedin 1)
- PAPPA (pappalysin 1)
- PFKP (phosphofructokinase, platelet)
- PHLDA2 (pleckstrin homology like domain family A member 2)
- PMP2 (peripheral myelin protein 2)
- PTGDS (prostaglandin D2 synthase)
- PTGFR (prostaglandin F receptor)
- PTPRZ1 (protein tyrosine phosphatase receptor type Z1)
- RASSF2 (Ras association domain family member 2)
- RGS1 (regulator of G protein signaling 1)
- RGS4 (regulator of G protein signaling 4)
- RNASE1 (ribonuclease A family member 1, pancreatic)
- S100A11 (S100 calcium binding protein A11)
- S100B (S100 calcium binding protein B)
- SERPINA3 (serpin family A member 3)
- SERPINH1 (serpin family H member 1)
- SNAP25 (synaptosome associated protein 25)
- SPOCK2 (SPARC (osteonectin), cwcv and kazal like domains proteoglycan 2)
- STAT1 (signal transducer and activator of transcription 1)
- STC2 (stanniocalcin 2)
- SYT11 (synaptotagmin 11)
- THBS1 (thrombospondin 1)
- TRAM2 (translocation associated membrane protein 2)
- TTYH1 (tweety family member 1)
